Organism: Rattus norvegicus
Source: miEAA, GO Annotations indirect mature

microRNAs (12):
rno-miR-133a-3p, rno-miR-133b-3p, rno-miR-138-5p, rno-miR-140-5p, rno-miR-200a-3p, rno-miR-206-3p, rno-miR-290, rno-miR-34a-5p, rno-miR-433-3p, rno-miR-93-5p, rno-miR-9a-3p, rno-miR-9a-5p

microRNA set: intracellular glucose homeostasis (GO:0001678)
